Organism: Homo sapiens
Source: Gene Ontology annotations
Aspect: biological process
Evidence codes: IDA direct assay; IMP mutant phenotype

Genes annotated directly (4):
- C5AR2 (complement C5a receptor 2): involved in, IMP PMID:22496247
- IL17F (interleukin 17F): involved in, IDA PMID:11574464
- CRP (C-reactive protein): involved in, IDA PMID:21037097
- PTPRC (protein tyrosine phosphatase receptor type C): involved in, IDA (occurs in mature neutrophil) PMID:12100025

Further genes annotated to more specific terms (102):
NOD2 CD74 MIR520C IL6 MIR132 DDIT3 DUOX1 HMGB1 FADD MIR204 RIPK1 APOA2 NOS2 LGALS9 MIR146A SERPINE1 LAMTOR5 CD244 ADIPOQ SYK CALCA TNF CD58 MAVS ELANE
PLA2G1B ZNF580 TIRAP KLF4 ARRB1 MIR203A WNT5A HSPA1B NOD1 TLR8 TLR3 TLR9 MIR488 PTPN22 PRG3 LILRA2 CAMP IL1B AFAP1L2 FFAR2 RIGI MIR506 MIR766 SSC5D F3
MAP2K5 BPI F2R STAT3 MIR106B CD2 PYCARD HSPA1A HYAL2 MIR920 MIR100 BCL10 MIR302C ANXA4 MIR520B LEP TLR1 PARK7 TLR4 IL17D ANXA1 CACTIN MIR93 RAB1A IL6R
TLR5 MIR106A DEFA5 TLR2 CD33 OTUD7B MIRLET7C LBP CD14 MIR302D PRKD2 RELA MIR181A2 MAPKBP1 TLR6 GDF2 MIR129-1 CLEC7A BCL3 F2RL1 TLR7 IL10 MIR98 NLRP10 CHI3L1
MYD88 FCN1

GO term: regulation of interleukin-8 production
Any process that modulates the frequency, rate, or extent of interleukin-8 production.
Identifier: GO:0032677
Synonyms: regulation of IL-8 production
Parent terms: is a regulation of cytokine production
Regulates: regulates interleukin-8 production
Child terms with annotated genes: negative regulation of interleukin-8 production (37); positive regulation of interleukin-8 production (66)
